# DIALLYL DISULFIDE

Organism: Homo sapiens
Source: DSigDB
Evidence: ChEMBL activity

Targets (2):
- HPGD (15-hydroxyprostaglandin dehydrogenase): Potency 8912.5 nM
- ALDH1A1 (aldehyde dehydrogenase 1 family member A1): Potency 6309.6 nM
